Organism: Arabidopsis thaliana
Source: Gene Ontology annotations
Aspect: cellular component
Evidence codes: IPI physical interaction

Genes annotated directly (2):
- CDC20.1 (Transducin family protein / WD-40 repeat family protein): part of, IPI with MAD2 PMID:21687678
- CDC20.2 (Transducin family protein / WD-40 repeat family protein): part of, IPI with MAD2 PMID:21687678

GO term: mitotic checkpoint complex
A multiprotein complex that functions as a mitotic checkpoint inhibitor of the anaphase-promoting complex/cyclosome (APC/C). In budding yeast this complex consists of Mad2p, Mad3p, Bub3p and Cdc20p, and in mammalian cells it consists of MAD2, BUBR1, BUB3, and CDC20.
Identifier: GO:0033597
Synonyms: MCC
Parent terms: is a nuclear protein-containing complex
